Organism: Homo sapiens
Source: ChEA3 tissue library, cervix
Content: genes co-expressed with the factor in samples of this tissue

Co-expressed genes (300):
TBXA2R, LRRC37A5P, AL354828.2, KNG1, PDE1B, PMCHL2, DMGDH, RP11-417N10.5, CTB-50L17.14, AC098614.2, RP11-302B13.1, RASL10A, GLYATL2, FANCD2OS, CTD-2349B8.1, EXD1, UGT2A1, INSL3, COL9A1, FAM197Y2, HNRNPABP1, LGALS14, TEKT3, ZIC4, SNX18P14,
ABCC13, CH17-125A10.1, SLC39A5, ZFP2, OR7E21P, P2RX2, RP1-140J1.4, KRT8P24, CCDC60, AC068044.1, MCHR2, MYH4, KRTAP5-4, RAC1P4, AC126365.1, CYCSP35, RBMXP2, SPTSSB, KRT18P51, MYH13, AC004076.7, HAVCR1, SUCLG2P4, ATP12A, RP11-262D11.2,
HNRNPA1P43, PPIAP13, TUBA5P, EEF1A1P5, TTLL10, SNX18P12, RP11-805F19.4, WFDC11, GDF5-AS1, NOXO1, TLR7, BHMT, RGS11, AC145141.1, RP11-756P10.3, LRRC43, IQCN, PRORY, GOLGA2P9, RP11-153M7.3, NOTO, NRL, PPP1R14BP2, AC138517.6, RPL12P42,
NRROS, DSCAM, NBEAP1, AIRIM, RAMP3, CCDC144NL, CNTNAP2, RP11-457M11.6, OTUD6A, TMC1, GFRA1, GFRAL, SUN3, SLC30A8, RPS11P6, RP11-74M13.4, GP2, DYNC2LI1, IL17RE, COL28A1, SRP72P2, TAF8, GPR4, DNM1P46, SKA2P1,
RP11-542C16.2, BDKRB1, FREM2, PCP4, FAM180A, RP11-553P9.1, HERC2P5, MAGEB10, EPHA10, HERC2P8, KRT8P18, NPM1P27, ZNF432, SNX29P2, LRMDA, RP11-648O15.1, LAMB4, DTNA, CLCN3P1, LRRTM4, POLN, RELN, LLNLF-173C4.1, CTC-429P9.4, SLC19A3,
GNRHR2, SULT2A1, KANK3, AC006486.9, NSG1, RNF223, AC136289.1, IDI2, AC092933.4, KRT8P11, GRAMD4P3, RP4-673D20.3, DMBX1, NLGN4Y, RP3-499B10.3, UGT1A1, RP11-229P13.2, MRO, ILDR1, C1orf50, NPAP1P2, TFF1, AK7, ZNF99, RP11-58E21.1,
CFAP299, RP11-231P20.6, ZNF439, OLA1P2, CELP, CPAMD8, ZNF726, CLN8, PANO1, PCDHB16, DCC, PTPN7, AC027612.3, SEPTIN14, BCAS3, XXBAC-BCX105G6.12, BCAS1, SHANK2, CRCP, RPH3A, SERTAD3, TSPAN19, ZNF677, SMIM22, GUSBP5,
TRUB2, IFT22, SULT2B1, FSD1, HOXC5, GNGT1, LY6G5C, NAP1L1P1, PLPPR3, NOS2P3, SHH, C2, CEP112, TMEM86A, SLC36A2, CTB-134H23.3, AC074019.2, PLA2G4D, RAB36, BEST3, CCL16, PADI4, CLUL1, PLEKHB1, PPM1D,
OPA3, ZNF829, BCAS4, ILKAP, COX18, WDR93, MTCO3P12, RP11-2I17.1, RSPH3, ZNF114, GREB1, ZNF875, HMGB1P39, SYT5, CCDC24, ATP1A4, CALM2P2, PNLIPP1, CIART, MTND1P10, FTH1P2, C10orf67, C6orf141, VSIG1, ZNF487,
AGXT, TRIM61, AC008132.13, PPM1F, ZNF540, C12orf43, CHRNA3, DZANK1, POLR2J4, HMGN2P3, PERM1, CATSPER2, RPL21P122, MBD5, ZNF250, CRB3, ZNF101, ZSWIM7, USP9Y, BCORP1, LMOD3, TRIM69, KCNA7, LANCL2, ZNF418,
NIBAN3, EIF1AY, KCNH6, SSTR2, SV2B, AS3MT, LYRM4, PDE6A, HTN1, KBTBD12, RABEPK, CA5A, RPSAP46, FHIT, TARS3, TBC1D22A, CRIPTO, DMC1, SLFN12L, SLC35E1, CYP2B6, ZNF83, MYL10, KCNMB2, GPR143,
CXCR5, ZDHHC15, C12orf60, TAPBPL, CTC-559E9.6, AP4M1, RP11-274B21.12, ZNF716, ZNF552, PLEKHM1P1, TFDP2, DEPDC4, GABPB2, AC000089.3, ZNF461, GPR27, LCN12, PYCARD, RPL26P19, ZIM3, ALDH5A1, UPK3B, GTF2IRD2P1, FBXL18, ACSBG1

Transcription factor: POU5F1B (POU class 5 homeobox 1B)
